Organism: Homo sapiens
Source: Enrichr library ARCHS4 TFs Coexp
Set type: genes whose expression correlates most with the named gene across public RNA-seq samples
Resource: http://amp.pharm.mssm.edu/archs4

Genes (299):
H1-9P, CEP152, CTC-441N14.4, SPATA12, GARIN6, CLK2P1, RP11-160C18.2, POLR1HASP, UBE2U, ZFC3H1, RP11-527L4.9, TSKS, FAM153B, PRM2, C20orf173, SPATA31C1, SPEM1, RP11-147L13.7, SPATA31D5P, CYLC1, UBQLNL, RP11-384K6.6, RP13-254B10.1, OR2H1, RPS6P21,
SOX30, RP11-526D8.7, TBC1D28, SMKR1, BPIFA3, OR7E156P, FUNDC2P2, SPACA4, PRNT, CTD-2568A17.1, CTAGE1, MROH5, TPD52L3, C10orf120, TBC1D3F, ERICH2, TEX55, PPP1R2C, DNAJB8, TPPP2, SMCP, ADAM6, GOLGA8F, PRM3, SPANXN2,
PHF7, TP53TG5, RNF133, H1-7, AL356053.1, TBC1D3P2, ACTL7A, RNF151, MISFA, GTSF1L, LELP1, RP4-816N1.8, RGS22, TBC1D3P1, C16orf78, VN1R32P, GTF2IP13, SPATA3, RP11-632K20.6, RP11-613H2.1, SPANXN1, SPAM1, OR7E104P, LOXHD1, AC130709.1,
GOLGA8T, DIS3L, GARIN1B, CFAP144P1, TSSK1B, SPATA31H1, AKAP4, GOLGA6C, RP11-848G14.5, MS4A14, DCDC2C, TXNDC2, SPATA31F1, ST6GALNAC2, CPAP, OR11H7, RP5-860F19.8, FAM209B, FSCB, RNASEH1P2, SOFU1, GOLGA8O, STPG3, OR5E1P, RP11-403F21.4,
SPMAP1, EVX2, TRIM17, RP5-1042K10.12, RP11-24M17.5, HOMER2P2, LRRC74A, LRRC37A6P, OR7E101P, RP11-483E23.2, TSSK6, CDIPTOSP, TNP2, ACTRT2, DNAJB7, AKNAD1, GIGYF2, CTD-2008P7.6, FAM209A, CBY2, NCOR1P1, CCDC188, FAM153A, CYP11B1, RP11-1379J22.7,
FNDC8, RP11-244K5.6, RP11-98J23.1, TSSK3, SPATA31A1, NT5DC4, RP11-798K23.3, RP11-457D20.2, AC000367.1, TMCO2, POTED, IQCF4P, DUSP21, CABS1, LRRC37A9P, C10orf62, TMEM31, CTB-134H23.2, OR11K1P, NSUN4, MEIOC, SPATA31A3, MORC1, RP11-814E24.1, SPANXD,
RP11-402G3.5, PRR30, RPL17P43, RP11-726G1.1, C1orf94, GAS2L1P2, FAM187B, AC004987.9, SEPTIN4, SUMO1P1, SSUH2, CAPZA3, GTF2IP12, MYH16, GARIN3, PLCZ1, TBATA, CST13P, TSPAN16, EQTN, SPMIP9, RP11-124L9.2, CCDC185, GOLGA6L10, RP11-114H24.2,
ACSBG2, NPIPB6, ACTL7B, PGK2, TSSK2, RP11-486O13.5, TBC1D3G, VN1R2, RAD21L1, CTC-479C5.6, GOLGA6B, ACTG1P17, DRICH1, GOLGA6L1, TEX56P, PRSS37, RP11-404K5.2, LRRC37A11P, OVOS2P, LMNTD2, C20orf141, AKAP3, CRISP2, TMEM191C, GOLGA8K,
MARCHF10, RP11-266L9.3, HOMER2P1, CXorf51B, C2orf78, LRTM3, ANKRD30BP3, CCDC196, ZDHHC19, RP11-249L12.1, ELOA2, ANTXRL, GOLGA8G, COX8C, RP11-727F15.14, DNAJB3P, MS4A6E, CCDC54, SPEM2, RP11-566K19.5, RNF148, UBL4B, PRSS58, SPATA31D1, C16orf82,
TMCO5A, C3orf22, TEX38, NPIPB4, TBC1D3, SPATA31D4, RP11-104H15.12, GARIN5B, TCP11, RP3-499B10.3, TTLL8, U51561.1, GOLGA6L2, CCDC63, PRM1, CIMAP1D, SPANXN4, LRRC37A3, GOLGA6D, HSFY2, EVX1, CALR3, HSFY1, ETNK2, TBC1D26,
FBXO39, BOD1L2, SSMEM1, GTF2IP20, TRMT5, SPANXC, ODF1, KIF2B, DNAJC4, RP11-823P9.3, HSFY1P1, ISG20L2, TNP1, GOLGA6A, SPATA31D3, SPANXN5, RP11-294C11.11, SPATA31A5, USP6, GARIN2, SPZ1, SPATA32, RNASE11, GOLGA2P9, NPIPB7,
TEX44, TP53TG3D, SPATA31F2P, RP11-578F21.4, C21orf140, DBIL5P, AXDND1, ATXN3L, MROH2B, FAM186A, SPPL2C, CTA-246H3.8, UBQLN3, TEX26, GARIN1A, TRIM42, RGPD3, SPATA31C2, ZP3RP, CCDC179, TMCO5B, RFPL3S, SRRM5, SPATA31E1

Set: HMGB4 human tf ARCHS4 coexpression
